GO term: taste receptor activity
Species: Canis lupus familiaris
Database: Gene Ontology annotations
Description: Combining with soluble compounds to initiate a change in cell activity. These receptors are responsible for the sense of taste.
Identifier: GO:0008527
Synonyms: gustatory receptor
Parent terms: is a transmembrane signaling receptor activity
Child terms with annotated genes: bitter taste receptor activity (17); sour taste receptor activity (1); sweet taste receptor activity (2)
Aspect: molecular function
Evidence codes: IBA biological aspect of ancestor; IEA electronic annotation

Genes annotated directly (3):
- FFAR4 (free fatty acid receptor 4): enables, IBA; IEA
- TAS1R2 (taste 1 receptor member 2): contributes to, IEA
- TAS1R3 (taste 1 receptor member 3): contributes to, IEA

Further genes annotated to more specific terms (18):
- LOC100682759 (taste receptor type 2 member 46-like)
- TAS2R39 (taste 2 receptor member 39)
- TAS2R5 (taste 2 receptor member 5)
- TAS2R1 (taste 2 receptor member 1)
- TAS2R7 (taste 2 receptor member 7)
- CAFA-T2R12 (bitter taste receptor Cafa-T2R12)
- TAS2R38 (taste 2 receptor member 38)
- CAFA-T2R67 (bitter taste receptor Cafa-T2R67)
- CAFA-T2R43 (bitter taste receptor Cafa-T2R43)
- CAFA-T2R2 (bitter taste receptor Cafa-T2R2)
- A0A8I3P0H2
- TAS2R4 (taste 2 receptor member 4)
- TAS2R40 (taste 2 receptor member 40)
- TAS2R3 (taste 2 receptor member 3)
- PKD2L1 (polycystin 2 like 1, transient receptor potential cation channel)
- TAS2R41 (taste 2 receptor member 41)
- TAS2R42 (taste receptor, type 2, member 42)
- TAS2R10 (taste 2 receptor member 10)
